catecholaminergic polymorphic ventricular tachycardia 5
Rattus norvegicus, Alliance of Genome Resources disease annotations

A catecholaminergic polymorphic ventricular tachycardia that is characterized by autosomal recessive inheritance and has material basis in homozygous or compound heterozygous mutation in the TRDN gene on chromosome 6q22.

Identifier: DOID:0060679
Synonyms: CARDAR; cardiac arrhythmia syndrome, with or without skeletal muscle weakness; catecholaminergic polymorphic ventricular tachycardia 5, with or without muscle weakness; CPVT5; CVPT5
Parent terms: is a catecholaminergic polymorphic ventricular tachycardia; is a Muscle Weakness
Evidence codes: IEA electronic annotation

Associated genes (1):
- Trdn (triadin): implicated via orthology, IEA based on TRDN (Hsa)
